Disease: essential tremor 5
Species: Xenopus laevis
Database: Alliance of Genome Resources disease annotations
Description: An essential tremor that has material basis in heterozygous mutation in the TENM4 gene on chromosome 11q14.1.
Identifier: DOID:0111432
Synonyms: ETM5; hereditary essential tremor 5; TENM4-RELATED CONDITION
Parent terms: is a autosomal dominant disease; is a essential tremor
Evidence codes: IEA electronic annotation

Associated genes (2):
- tenm4.L (teneurin transmembrane protein 4 L homeolog): implicated via orthology, IEA based on TENM4 (Hsa)
- tenm4.S (teneurin transmembrane protein 4 S homeolog): implicated via orthology, IEA based on TENM4 (Hsa)
